PMC5598006-12864 2017 4117 MOESM2 ESM.xlsx-Suppl Table S14-Suppl Table S14 DM And DE Hub Genes Significant In Different TtD Subgroups DMPK
Homo sapiens, Enrichr library Rummagene kinases

Study: PMC5598006
Set type: gene sets mined from supplementary tables of open-access papers
Resource: https://rummagene.com/

Genes (35):
- KCNQ1 (potassium voltage-gated channel subfamily Q member 1)
- SALL1 (spalt like transcription factor 1)
- KDM2B (lysine demethylase 2B)
- SNCA (synuclein alpha)
- PAX6 (paired box 6)
- TBX5 (T-box transcription factor 5)
- CYP26B1 (cytochrome P450 family 26 subfamily B member 1)
- ONECUT2 (one cut homeobox 2)
- GRB2 (growth factor receptor bound protein 2)
- SKI (SKI proto-oncogene)
- PITX2 (paired like homeodomain 2)
- SRD5A1 (steroid 5 alpha-reductase 1)
- RPTOR (regulatory associated protein of MTOR complex 1)
- MSX1 (msh homeobox 1)
- GDNF (glial cell derived neurotrophic factor)
- FOXP1 (forkhead box P1)
- NKX6-1 (NK6 homeobox 1)
- ADCYAP1 (adenylate cyclase activating polypeptide 1)
- FGFR2 (fibroblast growth factor receptor 2)
- CSK (C-terminal Src kinase)
- FGF23 (fibroblast growth factor 23)
- CTBP2 (C-terminal binding protein 2)
- BMPR1B (bone morphogenetic protein receptor type 1B)
- KPNA6 (karyopherin subunit alpha 6)
- NKX2-1 (NK2 homeobox 1)
- AXIN1 (axin 1)
- FGF22 (fibroblast growth factor 22)
- BARHL2 (BarH like homeobox 2)
- NOX4 (NADPH oxidase 4)
- ZEB2 (zinc finger E-box binding homeobox 2)
- CTBP1 (C-terminal binding protein 1)
- COL4A1 (collagen type IV alpha 1 chain)
- FGF9 (fibroblast growth factor 9)
- KITLG (KIT ligand)
- BMP4 (bone morphogenetic protein 4)
